Organism: Homo sapiens
Source: miEAA, miRPathDB Reactome mature

microRNAs (90):
- hsa-miR-100-5p
- hsa-miR-1178-3p
- hsa-miR-1233-5p
- hsa-miR-1255a
- hsa-miR-1255b-5p
- hsa-miR-125a-5p
- hsa-miR-1276
- hsa-miR-1293
- hsa-miR-133a-5p
- hsa-miR-135a-5p
- hsa-miR-138-5p
- hsa-miR-144-5p
- hsa-miR-146a-3p
- hsa-miR-149-5p
- hsa-miR-16-5p
- hsa-miR-17-3p
- hsa-miR-185-5p
- hsa-miR-1910-5p
- hsa-miR-192-5p
- hsa-miR-193b-3p
- hsa-miR-196b-5p
- hsa-miR-200a-3p
- hsa-miR-200b-3p
- hsa-miR-200c-3p
- hsa-miR-203a-3p
- hsa-miR-215-5p
- hsa-miR-216b-5p
- hsa-miR-221-3p
- hsa-miR-223-3p
- hsa-miR-224-5p
- hsa-miR-31-5p
- hsa-miR-3127-5p
- hsa-miR-34a-5p
- hsa-miR-363-5p
- hsa-miR-378a-3p
- hsa-miR-3917
- hsa-miR-3936
- hsa-miR-3940-5p
- hsa-miR-3977
- hsa-miR-423-3p
- hsa-miR-425-3p
- hsa-miR-4276
- hsa-miR-429
- hsa-miR-4324
- hsa-miR-4483
- hsa-miR-4507
- hsa-miR-4661-3p
- hsa-miR-4718
- hsa-miR-4766-5p
- hsa-miR-493-3p
- hsa-miR-4999-5p
- hsa-miR-5003-5p
- hsa-miR-518d-5p
- hsa-miR-518e-5p
- hsa-miR-518f-5p
- hsa-miR-519a-5p
- hsa-miR-519b-5p
- hsa-miR-519c-5p
- hsa-miR-520c-5p
- hsa-miR-522-5p
- hsa-miR-523-5p
- hsa-miR-544a
- hsa-miR-548b-3p
- hsa-miR-5693
- hsa-miR-6090
- hsa-miR-629-5p
- hsa-miR-633
- hsa-miR-6505-5p
- hsa-miR-6507-3p
- hsa-miR-652-3p
- hsa-miR-663a
- hsa-miR-668-3p
- hsa-miR-6745
- hsa-miR-6748-5p
- hsa-miR-6750-5p
- hsa-miR-6756-5p
- hsa-miR-6766-5p
- hsa-miR-6778-5p
- hsa-miR-6786-3p
- hsa-miR-6802-5p
- hsa-miR-6822-3p
- hsa-miR-6822-5p
- hsa-miR-6839-3p
- hsa-miR-760
- hsa-miR-8057
- hsa-miR-885-5p
- hsa-miR-92a-3p
- hsa-miR-96-3p
- hsa-miR-99a-3p
- hsa-miR-99b-3p

microRNA set: RHO GTPase Effectors
